Plasmacytoid dentritic cells, Heart
Mus musculus, singleCellBase

Papers: Single-Cell RNA Sequencing to Dissect the Immunological Network of Autoimmune Myocarditis
Tissue: Heart

Markers, PMID 32431172 (2):
- Ccr9 (C-C motif chemokine receptor 9)
- Klk1 (kallikrein 1)
